gga-miR-12247-3p
Gallus gallus, miRDB v6.0

Method: targets predicted by MirTarget, scored from 50 to 100; a score above 80 is most likely real

Predicted targets, score 80 to 90 (76):
ACER3, ADAM22, ADAMTS3, ANKS1A, ATF7IP, ATP2A3, BCL7A, BIK, CAPZA2, CCDC126, CCDC149, CCDC173, CCNC, CCP110, CDKN1A, COPS4, CORO1C, CSRP1, DMAP1, DTNB, EIF3J, ELF3, ELOVL5, ETS1, ETV1,
FAM155B, FOS, FZD4, GLB1L, IFFO2, IP6K2, IRS4, KCTD20, LIG3, LMNAL, LSM14A, LUC7L2, MAP3K9, MCF2L, MTR, MYT1, NFIA, NUFIP2, PARN, PCSK7, PDCD1, PDCD11, PDXK, PGGT1B, PHTF2,
PROSER2, PTPN12, RAB11FIP4, RAB1B, RAB3B, RGS9BP, RPRD1A, SAP30BP, SELENOI, SH3PXD2A, SIN3B, SLC8A3, SPSB3, SRPRB, THSD1, TMPRSS13, TSG101, TSHZ3, UBE2G1, UBLCP1, USP7, WDFY3, WDR62, XKR6, ZNF106,
ZZZ3

Predicted targets, score 90 to 100 (24):
- SLC35E4 (solute carrier family 35 member E4)
- TP73 (tumor protein p73)
- ANKRD13C (ankyrin repeat domain 13C)
- DTX3L (deltex E3 ubiquitin ligase 3L)
- DNAJC9 (DnaJ heat shock protein family (Hsp40) member C9)
- CD2AP (CD2 associated protein)
- C6orf62 (C6orf62 homolog)
- EPB41L1 (erythrocyte membrane protein band 4.1 like 1)
- NFYA (nuclear transcription factor Y subunit alpha)
- COL24A1 (collagen type XXIV alpha 1 chain)
- EPHA6 (EPH receptor A6)
- SALL1 (spalt like transcription factor 1)
- NRXN1 (neurexin 1)
- ADAMTS6 (ADAM metallopeptidase with thrombospondin type 1 motif 6)
- FGFR2 (fibroblast growth factor receptor 2)
- DAAM1 (dishevelled associated activator of morphogenesis 1)
- ZBTB43 (zinc finger and BTB domain containing 43)
- CEP43 (centrosomal protein 43)
- BCL9L (BCL9 like)
- TMEM82 (transmembrane protein 82)
- TBL1XR1 (transducin beta like 1X receptor 1)
- TIPIN (TIMELESS interacting protein)
- PHACTR1 (phosphatase and actin regulator 1)
- HTRA1 (HtrA serine peptidase 1)

Transcript models since retired from RefSeq, score 80 or more (49):
NM_001012585, XM_004935549, XM_015275821, XM_015275822, XM_015275824, XM_015275826, XM_015275827, XM_015275829, XM_015275830, XM_015277024, XM_015277842, XM_015277844, XM_015277845, XM_015277846, XM_015277847, XM_015277848, XM_015277849, XM_015277850, XM_015277853, XM_015277854, XM_015279338, XM_015279914, XM_015280947, XM_015283792, XM_015284110,
XM_015284111, XM_015284113, XM_015285164, XM_015286039, XM_015286040, XM_015287106, XM_015287107, XM_015288597, XM_015288725, XM_015289955, XM_015290427, XM_015290428, XM_015290433, XM_015291223, XM_015291426, XM_015291427, XM_015292264, XM_015294538, XM_015296226, XM_015296227, XM_015296236, XM_015298937, XM_015298938, XM_015298944
